microRNA set: SIX1
Species: Homo sapiens
Database: miEAA, miRTarBase mature

microRNAs (66):
- hsa-miR-125a-5p
- hsa-miR-125b-5p
- hsa-miR-129-5p
- hsa-miR-146a-3p
- hsa-miR-185-5p
- hsa-miR-192-3p
- hsa-miR-193b-3p
- hsa-miR-203a-3p
- hsa-miR-204-5p
- hsa-miR-20a-3p
- hsa-miR-2117
- hsa-miR-26b-5p
- hsa-miR-301a-5p
- hsa-miR-301b-5p
- hsa-miR-30b-5p
- hsa-miR-3156-3p
- hsa-miR-324-3p
- hsa-miR-33a-5p
- hsa-miR-33b-5p
- hsa-miR-345-3p
- hsa-miR-3606-3p
- hsa-miR-3613-3p
- hsa-miR-362-5p
- hsa-miR-3667-3p
- hsa-miR-3921
- hsa-miR-3940-5p
- hsa-miR-4273
- hsa-miR-4279
- hsa-miR-4301
- hsa-miR-4319
- hsa-miR-4446-5p
- hsa-miR-4482-3p
- hsa-miR-4507
- hsa-miR-4653-5p
- hsa-miR-4668-3p
- hsa-miR-4677-5p
- hsa-miR-4695-3p
- hsa-miR-4732-3p
- hsa-miR-4755-5p
- hsa-miR-4766-5p
- hsa-miR-5006-3p
- hsa-miR-500b-5p
- hsa-miR-501-5p
- hsa-miR-511-5p
- hsa-miR-513a-3p
- hsa-miR-513c-3p
- hsa-miR-514a-3p
- hsa-miR-514b-3p
- hsa-miR-548c-3p
- hsa-miR-580-5p
- hsa-miR-605-5p
- hsa-miR-623
- hsa-miR-629-5p
- hsa-miR-670-5p
- hsa-miR-6728-3p
- hsa-miR-6734-3p
- hsa-miR-6739-3p
- hsa-miR-6740-3p
- hsa-miR-6740-5p
- hsa-miR-6817-3p
- hsa-miR-6832-3p
- hsa-miR-6839-3p
- hsa-miR-6873-3p
- hsa-miR-7110-3p
- hsa-miR-7156-5p
- hsa-miR-7159-3p
